Frontal cortex cell, Frontal cortex
Homo sapiens, CellMarker 2.0

Papers: Early role for a Na +,K +-ATPase ( ATP1A3) in brain development. Proceedings of the National Academy of Sciences of the United States of America 2021 (PMID 34161264)
Tissue: Frontal cortex
Condition: normal

Marker genes (2):
- GRP (gastrin releasing peptide): experiment (PMID 34161264)
- SEMA3E (semaphorin 3E): experiment (PMID 34161264)
